TG(22:4(7Z,10Z,13Z,16Z)/22:2(13Z,16Z)/20:4(8Z,11Z,14Z,17Z))
Homo sapiens, Harmonizome dataset HMDB Metabolites of Enzymes

Link: http://www.hmdb.ca/metabolites/HMDB54824
Set type: metabolite
Association: protein-metabolite associations by manual literature curation
Measurement: association by literature curation

Genes (34):
APOA1, APOA4, APOA5, APOB, APOC3, APOE, CD36, CEL, CES1, CETP, CPT1A, CPT1B, CPT2, DGAT1, DGAT2, LIPA, LIPC, LIPE, LIPF, LIPG, LPL, MGLL, MOGAT1, MOGAT2, MOGAT3,
MTTP, P4HB, PLB1, PNLIP, PNLIPRP1, PNLIPRP2, PNPLA3, PNPLA4, SLC27A1
